fibroblast growth factor receptor apoptotic signaling pathway
Homo sapiens, Gene Ontology annotations

An apoptotic signaling pathway that starts with a ligand binding to, or being withdrawn from, a fibroblast growth factor receptor (FGFR).

Identifier: GO:1902178
Synonyms: FGF receptor signaling pathway involved in apoptotic cell death; FGF receptor signaling pathway involved in apoptotic process; FGF receptor signaling pathway involved in apoptotic programmed cell death; FGF receptor signaling pathway involved in programmed cell death by apoptosis; FGF receptor signalling pathway involved in apoptotic cell death; FGF receptor signalling pathway involved in apoptotic process
Parent terms: is a fibroblast growth factor receptor signaling pathway; is a extrinsic apoptotic signaling pathway
Aspect: biological process
Evidence codes: IMP mutant phenotype

Genes annotated directly (1):
- FGFR3 (fibroblast growth factor receptor 3): involved in, IMP PMID:17561467
